# Tubular aggregate myopathy ORPHA:2593

Organism: Homo sapiens
Source: Enrichr library Orphanet Augmented 2021
Set type: genes associated with a disease
Resource: http://www.orphadata.org/

Genes (103):
ABHD17A, ABTB1, ANXA11, ARAF, ARAP1, ARHGAP4, ARHGAP45, ARHGEF1, ARID5A, ARSA, ASB2, BORCS6, C11orf21, CAMTA2, CASQ1, CCDC69, CCM2, CD7, CNPPD1, CSK, CTDSP1, CYTH1, DENND4B, DGKZ, DNAJC4,
DOK2, DPEP2, FAM78A, FERMT3, FITM1, FLT3LG, FMNL1, GPSM3, GRAP, GRK2, GSTK1, HCST, ICAM3, INPP5K, KLF2, LRCH4, LSP1, MAP2K3, MARCHF2, MEF2D, MKNK2, MOB2, MOB3A, MRTFA, NKG7,
NR1H2, NRROS, ORAI1, PARP10, PBXIP1, PCIF1, PNPLA2, POPDC2, PPM1M, PTPRCAP, R3HDM4, RASA4CP, RASAL3, RBM38, RCSD1, RGS14, RHOG, RIN3, RNF166, RNPEPL1, S1PR4, SAP25, SELPLG, SIPA1, SMTNL1,
SPSB3, STIM1, STK40, SUN2, TAFAZZIN, TBC1D10C, TBC1D17, TBC1D22A, TBC1D25, TFEB, TLE5, TMC8, TMOD4, TNIP1, TNNT3, TOM1, TSC22D4, TSPAN32, TWF2, UBA7, USP20, VAMP5, VSIR, WAS, WDTC1,
ZAP70, ZNF524, ZNF672
